Set: PLX-4720
Species: Homo sapiens
Database: KEA3, KinomeScan library
Content: kinases bound by a drug in KINOMEscan assays

Kinases bound (106):
ABL1, ABL2, ACVR2B, ALK, AMPK, AURKB, AXL, BLK, BMPR1B, BRAF, CAMK1, CDK19, CDK8, CDKL2, CLK1, CLK2, CSF1R, CSK, CSNK2A1, CSNK2A2, DCLK3, DDR1, DDR2, EGFR, EIF2AK1,
EIF2AK4, EPHB6, ERBB3, FGFR1, FGR, FLT3, FRK, FYN, GAK, HCK, HIPK1, HIPK2, HIPK3, HIPK4, HUNK, IRAK3, JAK2, JAK3, KC1G2, KIT, KPCD1, LCK, LIMK1, LIMK2, LRRK2,
LTK, LYN, MAP3K19, MAP3K20, MAP4K5, MINK1, MLCK, MP2K1, MP2K2, MP2K4, MP2K5, MP2K6, MST1, MYLK4, MYO3A, MYO3B, NEK11, NEK2, NUAK2, OSR1, PAK1, PAK2, PAK3, PAK5, PAK6,
PFCDPK1, PGFRA, PGFRB, PI4KB, PKNB, PLK4, PTK6, RAF1, RET, RIOK2, RIPK2, ROS1, SGK3, SIK1, SLK, SRC, SRMS, STK16, STK17A, STK3, STK36, TAOK2, TESK1, TGFBR2, TNIK,
TNK2, TYK2, ULK1, VGFR1, VGFR2, YES1
